Compound: Methyl 2,6-dihydroxybenzoate
Species: Homo sapiens
Database: Probes & Drugs

Targets (6):
- CA1 (carbonic anhydrase 1): biochemical pActivity 6.17
- CA12 (carbonic anhydrase 12): biochemical pActivity 6.14
- CA14 (carbonic anhydrase 14): biochemical pActivity 6.12
- CA2 (carbonic anhydrase 2): biochemical pActivity 6.16
- CA7 (carbonic anhydrase 7): biochemical pActivity 6.15
- CA9 (carbonic anhydrase 9): biochemical pActivity 6.09
